TLDC2 (Homo sapiens): relations recorded in curated interaction databases

TLDC2 interacts with ADAT3 (BioGRID) [PMID 33961781]; ATP6V1A (BioGRID) [PMID 33961781]; ATP6V1B2 (IntAct/BioGRID) [PMID 28514442, 33961781]; ATP6V1C1 (IntAct/BioGRID) [PMID 28514442, 33961781]; ATP6V1D (IntAct/BioGRID) [PMID 28514442, 33961781]; ATP6V1E1 (IntAct/BioGRID) [PMID 28514442, 33961781]; ATP6V1F (BioGRID) [PMID 33961781]; ATP6V1G1 (BioGRID) [PMID 33961781]; GLDC (BioGRID) [PMID 33961781]; KLHL15 (IntAct/BioGRID) [PMID 28514442]; MID1 (BioGRID) [PMID 33961781]; TRIM25 (BioGRID) [PMID 29117863].